GO term: hydrolase activity, acting on carbon-nitrogen (but not peptide) bonds
Species: Pseudomonas aeruginosa PAO1
Database: Gene Ontology annotations
Description: Catalysis of the hydrolysis of any carbon-nitrogen bond, C-N, with the exception of peptide bonds.
Identifier: GO:0016810
Parent terms: is a hydrolase activity
Child terms with annotated genes: hydrolase activity, acting on carbon-nitrogen (but not peptide) bonds, in linear amides (59); hydrolase activity, acting on carbon-nitrogen (but not peptide) bonds, in cyclic amides (11); hydrolase activity, acting on carbon-nitrogen (but not peptide) bonds, in linear amidines (13); hydrolase activity, acting on carbon-nitrogen (but not peptide) bonds, in cyclic amidines (22); deaminase activity (19)
Aspect: molecular function
Evidence codes: IEA electronic annotation

Genes annotated directly: enables, IEA (18):
- PA1521 (guanine deaminase)
- dht (D-hydantoinase/dihydropyrimidinase)
- PA1517 (hypothetical protein)
- PA0134 (guanine deaminase)
- PA2448 (hypothetical protein)
- PA3170 (N-ethylammeline chlorohydrolase)
- PA0142 (8-oxoguanine deaminase)
- PA5106 (N-formimino-L-glutamate deiminase)
- PA3758 (N-acetylglucosamine-6-phosphate deacetylase)
- arnD (4-deoxy-4-formamido-L-arabinose-phosphoundecaprenol deformylase ArnD)
- PA2699 (hypothetical protein)
- hutI (imidazolonepropionase)
- PA3374 (hypothetical protein)
- ureC (urease subunit alpha)
- PA0401 (dihydroorotase)
- pyrQ (dihydroorotase)
- codA (cytosine deaminase)
- ampD (N-acetyl-anhydromuranmyl-L-alanine amidase)

Further genes annotated to more specific terms (96):
- aguA (agmatine deiminase)
- aguB (N-carbamoylputrescine amidohydrolase)
- alc (allantoicase)
- amiA (N-acetylmuramoyl-L-alanine amidase)
- amiB (N-acetylmuramoyl-L-alanine amidase)
- amiE (acylamide amidohydrolase)
- ampC (beta-lactamase)
- ampDh2 (protein AmpDh2)
- ampDh3 (protein AmpDh3)
- ansA (L-asparaginase I)
- ansB (glutaminase-asparaginase)
- aphA (acetylpolyamine aminohydrolase)
- arcA (arginine deiminase)
- argE (acetylornithine deacetylase)
- aruB (N-succinylarginine dihydrolase)
- aruE (succinylglutamate desuccinylase)
- aruF (arginine N-succinyltransferase subunit alpha)
- aruG (arginine N-succinyltransferase subunit beta)
- carA (carbamoyl phosphate synthase small subunit)
- cheB3
- chpB (methylesterase)
- dapE (succinyl-diaminopimelate desuccinylase)
- def (peptide deformylase)
- flgJ (peptidoglycan hydrolase FlgJ)
- folD (bifunctional 5,10-methylene-tetrahydrofolate dehydrogenase/ 5,10-methylene-tetrahydrofolate cyclohydrolase)
- folE1 (GTP cyclohydrolase I)
- folE2 (GTP cyclohydrolase I)
- gatA (aspartyl/glutamyl-tRNA amidotransferase subunit A)
- gbuA (guanidinobutyrase)
- gpuA (guanidinopropionase)
- hisE (phosphoribosyl-ATP pyrophosphatase)
- hisH1 (imidazole glycerol phosphate synthase subunit HisH)
- hisH2 (imidazole glycerol phosphate synthase subunit HisH)
- hisI (phosphoribosyl-AMP cyclohydrolase)
- hutG (N-formylglutamate amidohydrolase)
- kynB (kynurenine formamidase KynB)
- lpxC (UDP-3-O-[3-hydroxymyristoyl] N-acetylglucosamine deacetylase)
- nadE (NAD synthetase)
- PA0148 (adenosine deaminase)
- PA0173 (chemotaxis response regulator protein-glutamate methylesterase)
- PA0174 (hypothetical protein)
- PA0305 (hypothetical protein)
- PA0321 (acetylpolyamine aminohydrolase)
- PA0444 (allantoate amidohydrolase)
- PA0492 (hypothetical protein)
- PA0656 (HIT family protein)
- PA0845 (neutral ceramidase)
- PA1122 (pseudo)
- PA1125 (NAD-dependent protein deacylase)
- PA1135 (molecular chaperone Hsp31/glyoxalase)
- PA1140 (hypothetical protein)
- PA1195 (hypothetical protein)
- PA1254 (dihydrodipicolinate synthetase)
- PA1459 (chemotaxis-specific methylesterase)
- PA1469 (hypothetical protein)
- PA1518 (5-hydroxyisourate hydrolase)
- PA1638 (glutaminase)
- PA1844 (hypothetical protein)
- PA1893 (hypothetical protein)
- PA2074 (hypothetical protein)
- PA2112 (hypothetical protein)
- PA2499 (deaminase)
- PA2922 (hydrolase)
- PA3093 (hypothetical protein)
- PA3123 (hypothetical protein)
- PA3175 (formimidoylglutamase)
- PA3480 (deoxycytidine triphosphate deaminase)
- PA3499 (hypothetical protein)
- PA3767 (hypothetical protein)
- PA3797 (hypothetical protein)
- PA4173 (hypothetical protein)
- PA4344 (hydrolase)
- PA4475 (hypothetical protein)
- PA4511 (hypothetical protein)
- PA4543 (hypothetical protein)
- PA4802 (hypothetical protein)
- PA4918 (hypothetical protein)
- PA5002 (hypothetical protein)
- PA5339 (hypothetical protein)
- PA5390 (acetylornithine deacetylase)
- PA5392 (hypothetical protein)
- PA5539 (GTP cyclohydrolase)
- PA5542 (hypothetical protein)
- purH (bifunctional phosphoribosylaminoimidazolecarboxamide formyltransferase/IMP cyclohydrolase)
- purU1 (formyltetrahydrofolate deformylase)
- purU2 (formyltetrahydrofolate deformylase)
- pvdQ (acyl-homoserine lactone acylase PvdQ)
- pyrC (dihydroorotase)
- pyrG (CTP synthetase)
- quiP (acyl-homoserine lactone acylase QuiP)
- ribA (GTP cyclohydrolase II)
- ribB (3,4-dihydroxy-2-butanone-4-phosphate synthase)
- ribD (riboflavin-specific deaminase/reductase)
- spuA (glutamine amidotransferase)
- ureA (urease subunit gamma)
- ureB (urease subunit beta)
